Transcription factor: L3MBTL3 (L3MBTL histone methyl-lysine binding protein 3)
Species: Homo sapiens
Database: ChEA3 tissue library, skin
Content: genes co-expressed with the factor in samples of this tissue

Co-expressed genes (300):
FNIP1, LILRA2, PHACTR2, ZNF385C, MARCKS, RP11-466F5.6, IFITM2, IGDCC4, FAM171B, RAP2C, ARID5B, ACOXL, CSNK1A1, SNTG1, FTLP3, BOLL, RP11-553P9.1, MISO1, RP11-111F16.2, ZDHHC8BP, CYP3A43, IAPP, SRP14, TBX6, MTND4P30,
LRRC37A5P, RP11-208P4.1, CTC-543D15.1, ARL6IP5, RP11-804M7.1, EEF1A1P8, PIGBOS1, MKRN9P, TCEAL9, HMGB1P39, MORF4L1, TMPRSS11BNL, LYL1, RPS16P9, ATP1B4, UGT2B15, TMSB4XP4, OTUD6A, TMEM169, TLK1, RP11-229P13.2, SEC22B, RP11-288E14.2, TSPYL1, AC068044.1,
SLC35A1, TBL1XR1, TWSG1, ADAM10, BCL2L15, RP11-809N15.3, SMIM11B, NR1I3, PNLIPP1, SKP1, SAR1A, RP11-57G10.1, CTD-2542C24.2, KBTBD12, FTLP2, FKBP1C, FRRS1L, SVOP, VWCE, MRPL32, C1orf167, EPHX4, GLRXP3, SCN1A, SNAP23,
CFAP97D1, EEF1A1P14, NANOGP1, RPL21P112, MRPS36P1, DPYSL2, RPL3P5, CLEC4C, NOS2P3, GPRASP3, TMEM150B, MLLT3, RP11-163G10.2, BLVRA, XXBAC-BPG111L9.8, AOX2P, FOXL2NB, AC005176.2, PPP1R3G, TCAM1P, EEF1A1P22, PSPN, C6orf62, AC063976.7, CYP8B1,
PPP1CB, HSPB3, FTL, WASHC2EP, SCN11A, AC018738.2, SEPTIN14, BTBD8, SYNPO2L, RTBDN, SLAMF6, LGSN, EEF1GP1, CIROZ, DYNLT3, NUDT7, EEF1A1P38, ANXA2P1, CYP17A1, TRAPPC2, PATE2, AC018463.5, EEF1A1P29, CRYZL1, SLIRP-OT1,
RPS6P20, NPM1P34, STRN3, DMBT1L1, RPL5P1, SLC36A2, RPL3P3, LRTM1, RP11-153I24.5, MDS2, RPL3P12, RPSAP12, ARSG, SLC30A2, MIER1, CTTN, BORCS7-ASMT, RP11-371A22.1, XKR5, PHKG1, SIGLEC11, CRTAM, RPL15P18, EEF1A1P19, FLJ42102,
NPM1P33, ACSL6, CAPZA1, RNF7, RARS2, RPL7P7, CD300LG, RP11-100N21.1, RP11-566K19.12, PRDX3, EIF5AP2, FAM114A2, AC110926.4, RPL5P8, RPS3AP49, NCMAP, REXO2, PCDHGA8, SLC7A9, HRH4, CFHR3, CSTL1, NDUFV2P1, ACTG1P11, ACTG1P2,
CTA-313A17.3, MYT1L, IFT20, OR13I1P, ATP1A4, CCDC27, CRIPTO3, RPSAP53, RPL5P29, PDCD6IPP2, G6PC1, POLN, ADH5, RP13-130D24.1, RP11-362F19.2, TMEM35B, DGKB, DUSP11, CTRC, EEF1A1P28, UNC50, RPL5P28, STMND1, NLRP12, TMEM263,
TTC16, TEKT4P2, RP11-69L16.5, TAPBP, PTCHD1, RP11-64K7.1, ARF4, SCFD1, AC111200.2, STAT2, EEF1A1P9, TOX, RPL7P59, LINC00674, ZNF233, RPL17P44, PCNP, RPL7P6, EIF1B, RP11-611O2.3, RP11-270M14.1, OR51E2, RPL15P20, SLC13A5, SLC25A34,
CCDC158, BICC1, HSPD1P6, CCDC62, RPL21P7, HSPE1-MOB4, PHYHD1, SPCS2P4, FUT6, EXOC3L2, LEPROT, GPAA1P2, BEND2, TRAPPC2B, RP11-9D8.1, AC009120.3, FTLP10, HAMP, VSIG1, UNGP1, DOCK8-AS1, STOM, CIRSR, TCEAL8, VENTXP4,
AQP6, LINC03042, SLC23A3, EIF2S3, JAZF1, COX15, SLC36A3, CASP6, LDHBP2, Z97634.3, ARL11, RP11-347C12.3, MSANTD1, TCF23, CTD-3105H18.18, DNAJC3, ONECUT3, SMPD4P1, LY9, ZC3H11B, CNEP1R1, AGBL4, MAP9, RP11-247I13.3, COX6B2,
RP11-339B9.1, AL049794.1, AC016582.2, ZEB1, PABPC1P11, BNIP3P28, KLF2P4, LASP1NB, C14orf119, SPMIP5, CHRNB4, ZNF969P, AP006285.1, AP006285.2, DYNC2LI1, MEIS1, DEPDC4, AP003068.18, SGCE, MTRES1, FAM114A1, LDHAL6A, RPL3P7, KNG1, CTD-2063L20.1
